Organism: Mus musculus (genes given as human orthologs)
Source: ChEA3, ENCODE ChIP-seq library
Content: genes bound by the factor in one ENCODE ChIP-seq experiment

Putative targets (1738):
GPAT2, PREP, KIF23, VPS18, ANXA6, NUS1, PPDPF, GNG10, MEAF6, CCDC177, OLFML3, SNRPE, USP42, PIP5K1B, TMEM107, ELMOD1, CFAP52, DDX51, FRMD6, GRB14, GTF2H2, SEC11A, HECTD1, PCSK7, CYB5R3,
UBALD1, COL6A2, ASCL4, TRAF6, SLC17A6, TNFRSF1B, BEND6, RNF141, OXNAD1, TWSG1, MFHAS1, TRPC3, ADPRM, KCNC4, CLN5, BCLAF1, MBLAC2, PDSS2, NCEH1, CLPP, WRAP53, PIDD1, GRIN2B, MRPS18B, SUMF2,
OSBP2, DKK1, HPS1, PTS, PPARA, SHB, TAF1C, UTF1, GPRIN3, ARL2, ZC3H7A, MTPN, CTSF, MRM1, MAPK14, MPC2, TFAP2A, ADCY2, GEMIN2, SNN, PIH1D1, AKIRIN1, TSPAN5, NEK1, PRSS48,
RNF150, BDH2, ATP7A, ESYT1, ADORA2A, RPL5, ZNHIT6, ANKIB1, LMTK2, ZFP28, KXD1, CEBPA, BCL2L1, ARVCF, PPM1H, HADH, EHD1, CDH11, PLSCR3, TNRC6B, TTPAL, GARS1, NR4A1, DYNC2LI1, CRBN,
ADAM17, ST7, LYRM9, RPL38, FBXO42, NDUFA6, FRS3, GOT2, SNORA47, SH3KBP1, SYNGR1, MIOS, LAPTM4B, CCDC59, BCL7C, ERICH1, NAE1, PMM2, UGGT2, TLE3, CNNM1, FAN1, FOXD1, TFEB, MAPK1IP1L,
SLC1A2, NOP10, GJC2, TRMT112, PARL, LARP6, CEP78, STAG2, LOXL2, NECAB1, TPPP3, RPS11, IQGAP2, PPARD, TESK1, TREX1, OMA1, CALHM5, DNLZ, EMC8, FGF7, TMEM234, ELAVL4, RNASEL, TNFRSF21,
TMEM65, SAT1, ADCK5, MDGA1, RANBP2, ATP6V1G2, LYPLA2, SCO1, ABCB4, ADAP1, CCT7, PGBD1, WNT1, TIMM9, SULF2, RNF144A, NDRG3, TDRD12, NQO2, SCAMP2, OGA, DHFR, FADS1, SAXO2, ELOVL6,
DPEP3, RMDN3, GRB10, MDM2, RSAD1, GNA14, PIP5K1C, UCKL1, USP9X, TTLL4, TMEM200A, SMIM8, TMOD4, MAN1B1, SSPN, RORA, CDAN1, HEBP1, ATL1, APBB2, UBL5, PPP1R15A, IKZF3, BCDIN3D, IRF2BPL,
ZC3HAV1L, MIR187, AIRE, PRSS41, CTNS, GRK5, PRKCE, MFSD8, GALNS, SPOCK1, KCNMB4, ARL15, RGS19, CCDC122, TM9SF2, DTD1, HECW2, PPIF, CAB39, CACNB4, THUMPD2, AIRN, SMPDL3B, TCHP, KDM3B,
FARP1, CRYBA2, PDS5A, CHD1L, NBN, ADPGK, SCN3A, ABHD16A, MYH11, CMTM6, ATXN1L, SLC26A6, ERRFI1, CDK5R1, RABGGTA, CNEP1R1, AIP, WIPF2, SMARCD1, GRIN1, PLCB3, AFAP1L2, UQCC5, UQCRC2, STOML1,
CAPN1, APBA2, EXOC3, B4GALT6, THUMPD1, DDX46, TSTD3P, PRNP, GAL, TMEM14A, GYS1, GLUL, SF3A3, ABHD15, SLC22A23, RUFY2, RPS17, ATXN3, ALPL, NDUFS2, TGM2, RALGAPB, UBE2I, PSMC5, FAM3C,
MYRF, DPY19L4, VPS36, NPEPL1, ZCCHC4, EIF5B, DPP8, RPS5, SLC27A4, RBCK1, MRPL34, HIF1A, ASNS, API5, RNF215, RUSC2, RO60, TRAM1, ATP6AP1, POLR2F, NCAPG, TECR, CR2, AKAP12, ELOVL1,
EIF4A2, TEKTL1, LYRM4, TNRC6C, FKBP4, TXN2, APOA1, POU2F1, ZFC3H1, FXR2, ARHGDIA, ZEB2, PDGFD, APBB3, ECHDC2, PRPF40B, PRSS38, EID2B, MTMR1, NHLRC1, BICD1, RUNX1T1, PNPLA3, RASGRP1, ABCA3,
SNAP47, KEAP1, PCDHGA7, AQP3, RELT, RNF135, AARS2, BOLA3, PRKCQ, TMEM106C, LNX2, FADS6, TBCD, CHEK2, NECAP2, NKD2, RILP, RPUSD2, PHLDB2, DUSP5, RBM17, RAPGEF1, TPD52L1, SYN1, ABCD4,
DNAJC14, DUSP11, RGS9, PSMC6, RPS3A, CTSC, BCL2L13, SMAP2, TIGD2, S100A6, SEPTIN7, SNORA24, NAA16, TUBA1A, SCN8A, LRRC8C, CACNA1I, THRA, GLE1, SNCB, RRS1, HAGHL, XRCC6, RFFL, PHAX,
TYW3, PLEKHG1, TLR2, ABHD14B, PCNT, SHISA5, RSBN1, FLNB, CAMK2D, RASA4, BOLL, NOXO1, FBXO47, SARS2, BSG, NPL, METTL8, SSNA1, RWDD3, PCP4, MTUS2, NEMP2, CATSPER4, MSANTD1, SPRYD4,
ZCCHC14, CAD, IFFO1, ITGA4, HCN3, PDGFRL, SRF, DDX18, DHX34, CELF5, SFN, DCLK1, KCNK2, PTPRVP, GSTM1, ATP5MC2, CALB2, RIOK1, MIR1199, IRAK4, DDX47, PCDHGC3, LPAR3, MPPED2, METTL25,
FUZ, DGAT2, CDKL2, GIPR, UQCRC1, CLK4, DENND2D, TSGA10, CLSTN3, CAPN5, RTCA, TAMM41, SELENOI, AREG, IDH3G, EP300, IRF4, GPR158, SLC23A1, PTPN9, EIF3G, ACOT2, SCLY, VKORC1, PHYH,
CNTNAP3, RPAP2, GIPC3, SPATA3, SLC12A2, TMEM191C, SCAND1, FRG1, COIL, LAP3, PDRG1, CALY, COQ9, HIF1AN, NOMO1, GPRC5B, SLC25A3, PINK1, SELENOM, LIMD2, EIF5A, MTHFD2L, TMEM242, SLC32A1, TEX26,
CNTN1, LGALS3BP, IL20RA, MTHFSD, LMBRD1, IFT38, GLIPR1L1, TRIB1, RTBDN, LRRK1, NUAK1, HEBP2, PCID2, UTP25, BRIX1, SWAP70, ERBB2, PKIG, SYNM, OXA1L, RASSF4, PRIMA1, SLC6A2, SDAD1, DPH1,
SLC9A1, ATP5F1C, MAPKAPK3, HOXC10, LIMK2, ERO1B, SLC13A5, MICAL3, SPATS2L, EFCAB14, TBC1D9B, MED4, CLDN1, SIK3, UBE2O, TMEM186, MAP3K5, VPS4A, PPP6R1, HNRNPH1, TNFAIP3, GFRA1, BAZ2A, PPEF2, HACD3,
PCDHGA11, MCM3AP, ANXA5, NDUFAF4, DNM3, IRAK1, BAK1, RBM24, COPS5, KIDINS220, PLPP5, STK4, MIR449A, PAK1, GRIK2, METTL5, MORN1, YLPM1, INTS10, PALM, JAM3, HP1BP3, SYN3, SGCE, WRNIP1,
DPH7, DISP2, PDE1C, ZNRF2, CDKL5, PLD2, EPS8L2, OSBPL7, HMGN5, ARPC5, FIGNL1, TMEM132B, PIM1, HIPK3, FAM43A, RGS16, CCDC121, GOLM1, MRPL39, AMFR, MTFP1, MXI1, PCDHGB6, LIX1, TBC1D4,
VLDLR, FAM222A, SERINC3, PDZD9, SLC4A8, PTCHD4, CYP2U1, ZBTB33, CCDC142, MINDY1, SPAG6, TBX18, GALNT7, KCNV1, UQCC2, ATXN7L2, GCN1, HARS1, ISLR2, VGF, EBF2, IPO9, IGFBP4, CORO1C, NOB1,
TTC5, BICDL2, USP2, LRRC7, ACER2, MMAA, HSPA12A, GNAS, ZCCHC24, ECD, FBXL13, OCRL, FRA10AC1, KAT2B, TOR2A, GFM1, SPSB4, BACE1, CAPN2, KATNBL1, RNASEK, CCDC150, MAPT, PIGC, RASGEF1C,
MLKL, NOL11, MRPL23, SCRN2, KLHL24, AP1S2, KIF22, ST6GAL1, SLC31A2, IL6, FAM20A, LHFPL7, NLE1, YWHAG, NEU1, NRARP, ECT2L, SGSM1, PEG13, POFUT1, NLGN1, PRDM1, LAMA1, PLAAT5, KLHL11,
FAM3A, ATXN7L1, EHD3, LPL, MAP4K5, SCARA5, CDC25B, PLEKHA4, TAPBP, NIPA1, MRAP2, ALDH5A1, NOL7, WDR90, MARVELD3, SORCS2, KIFAP3, EXTL3, FAM171A1, POLR3A, LSS, NDUFC1, CTNNA2, ACCS, SFT2D2,
TRABD, P4HA1, SPRED2, DSCR8, DYNC1LI2, TADA2B, DNASE1L3, MIR449B, LSM11, SHISA6, GET1, RPLP0, SCAPER, PMAIP1, SPHKAP, CHMP6, PLEKHA2, TBX3, NID2, FITM2, ATG16L2, RAD51D, FAM171A2, NECAB2, TAF11,
DNAAF4, OXR1, KIRREL1, GLI2, NPC1, MIX23, MORC1, TAP2, MRC2, CCNT1, CPLX2, DNMBP, DCAF12L1, KCTD18, OXCT1, NABP2, CYSTM1, UEVLD, VPS37D, DHX16, RPL26, PCDHA10, DNAJC15, DDX21, ALKBH7,
DAGLA, FAM117B, WDR70, CSTF2, ASPH, TAFA2, KCNJ11, ITGA8, EXOSC6, PHKG1, NMNAT3, PRRC2B, GAA, DDX41, DVL1, HOXA5, NEK3, SLC20A1, GALNT4, SCRT1, MOB3B, HJURP, MAP4, CLEC2D, ACKR3,
SHCBP1, TTYH1, AIG1, PRRG4, EPS8, EOGT, TRMU, MYG1, GATC, CCDC126, PAFAH1B3, ENDOV, SPIRE2, PER2, SAAL1, SNAPIN, TBC1D14, RSF1, FLII, EFCC1, PIK3C2B, MC1R, FBXO6, RGS2, SLC48A1,
INSC, MIR145, CIAO3, LACC1, FOXD2, GOLGA1, CCDC6, FSCN1, CRIP2, SHROOM1, DRC2, RNPEPL1, DIO3OS, DDX43, SH3GLB1, DEPDC1, RANBP9, EDNRA, RNF216, PPM1L, DNER, SPOCK2, POLR2J, CAV1, ASAP3,
GHRHR, ENC1, MOXD1, PPM1E, ALCAM, PTHLH, ROMO1, SLC37A1, TXNRD2, ITGA10, SLC19A1, BTBD6, TRIM14, ACSL6, PIH1D2, PLPP6, PRMT3, PLEKHA8, RAB29, TFIP11, DENND10, NDUFC2, NDUFAF6, SYNJ2, R3HCC1,
PSMD6, PPP1R8, KRIT1, VPS11, ASB6, GDI1, SENP5, TUBGCP4, FMNL3, SLC29A3, CDH22, CNIH1, CDK14, GCLM, POFUT4, SLC25A38, KCNJ4, MTDH, UIMC1, RAI1, BTG1, EGFR, MRPS25, ZBTB39, LRRTM3,
YAE1, ARMC5, GJD3, POLD1, TMEM270, TSR1, POLR1F, ST8SIA6, CGNL1, AHRR, CUEDC1, LRRC24, ADAMTS7, GNAL, EEF2K, CCDC125, TNR, FLVCR1, MYCBPAP, CGRRF1, TLCD3A, CAMK2G, PIK3R5, PROKR2, LRWD1,
RARS1, CNTNAP1, LRRC20, PAFAH1B2, ROGDI, TBC1D9, MTMR10, DBNDD1, NAA20, FAM124A, FGD6, XKR8, BAG3, EXOG, ESS2, DUSP10, YTHDF2, SNX7, ZSCAN29, CHRNA7, MDP1, FOXRED2, FRMD4B, CPE, SORL1,
OSBPL9, ADPRHL1, LIMS2, LMCD1, IGSF11, GIPC2, ZNF292, EPDR1, AP4E1, CAPNS1, CIAPIN1, COMMD1, NDOR1, RBPJL, SETDB2, C1QL3, KHDRBS3, CUL5, ORC3, RBP4, EHD2, PLCB1, MAX, CCBE1, DAPK2,
CD55, ERC2, FAF2, SLC35D3, HCN1, THSD7B, FAU, KYAT3, FAIM, BRD7, HARS2, RASAL1, ABCA2, STAG1, INTS1, IQSEC1, SNHG8, PXYLP1, GPR176, JPT1, TEX261, PPP1R3D, TMEM129, ZZZ3, PRSS50,
HNRNPU, NABP1, IFIH1, MIR449C, KCTD6, COMTD1, RMDN1, ITGA9, ATP1B1, UNC45A, RPP14, CXXC1, PCNX1, LRRC8A, MED23, THRB, TYK2, MAPK3, ALDH7A1, NIPSNAP2, RPGR, DEF6, METTL22, GJA4, BIVM,
LRRC3B, LPGAT1, SPHK2, RCBTB1, NDUFB10, TTC7B, COCH, ASF1A, KLHDC9, PTPRD, HTR7, IRX3, MIR1247, DNAJC11, MAPK8, TSLIG3A, ACTB, KSR1, TTLL6, HNRNPUL1, NDST2, ITPRID2, MYO5A, SLC25A37, MAP3K8,
TMEM117, FLRT3, RND1, EVA1C, PLCXD1, EXOSC4, SLC52A3, EXT2, RSPO2, CERT1, SLC75A1, CYB561D1, RGCC, COMT, RAB32, HSD3B7, TPM1, DOP1A, ANK1, ALKBH2, PCDHAC1, HDDC3, PLEK2, EML3, CELF1,
BCL7A, SCX, TMEM82, RNF217, FAM217B, DHRS13, NME3, CCDC117, POLR2C, PSTK, IGSF9, FOS, RCC1, RND3, PODXL2, SCAP, WIF1, AHDC1, MAN2A2, UBE2L6, EXOC6, NUDT17, RASL11A, ESCO1, LRP3,
CRTAC1, SNHG3, PPP3CA, DCXR, CALM1, MIPEP, NDUFAF2, STT3B, HS3ST1, OXT, SCARB2, ZFP90, LRRC36, KIN, GCC1, CASTOR1, ABHD6, TAFA3, GIMAP8, TCF25, RFC2, GRIN3A, SNORA17A, PPP2R5B, MAP7,
PTPRU, MIR574, TAF10, NR2F1, SHISA3, PPME1, SPNS1, COPS7B, WFS1, PAXBP1, PLPP3, RARS2, ERLIN2, GNPDA2, FAM220A, PNISR, RPL10A, FES, B3GALNT1, PRPF18, R3HCC1L, FA2H, MTHFD1L, MT3, WWC2,
PIGQ, GFER, RETREG2, LRRC15, TMEM150A, SPOP, CDC16, RIPOR1, SEC24B, SLC6A15, SLAIN2, NECTIN2, FBXO7, TGFBR3, SLC50A1, EFL1, MAST1, PRKAG3, UBE2Z, SNRPD1, ISY1, SSBP4, GOSR1, FCHO2, DPH3,
NRXN1, CPNE3, XTBD1, ATMIN, TMEM132E, PSMD8, STEAP1, TMEM203, NECAP1, ELOVL7, TLCD5, RAB3IP, DYNLRB1, FAM181B, GPA33, SNHG7, BNIP3, GRK4, RPH3A, WDR18, TNC, SCRN1, TOMM5, ADAMTS15, KMT2E,
NXN, TOE1, KCTD8, UNC5C, TPH2, ST3GAL5, MED21, APC, TAL2, SYTL1, EPHA3, KDELR1, LIMD1, ITPR2, BCAS2, PPARGC1B, ADAMTS8, CNKSR1, H4C3, NXPH3, MSL3B, AAAS, DSTYK, FBXO3, INTS14,
TEKT5, DET1, MREG, DHRS4, FLCN, FABP5, PBX4, SMAD3, MAP2K1, SRSF5, FAM171B, REPIN1, CREBL2, BCAN, PTPRM, CCDC90B, ERFE, SCPEP1, FAM199X, RCC2, BHLHE40, ANKRD46, RNF152, NPHP4, SYS1,
SMIM12, PIGO, SLC25A22, MAGOH, USP27X, GRPEL2, TIMM8B, DUSP3, PPP1R12B, HEG1, NOC4L, SRSF7, EPN2, NMT2, DCAF10, MACROD1, ZCWPW1, SCAF11, ANKRD52, MRPS2, FBXO22, TRMT6, TRIAP1, MYO1B, GPR151,
SURF2, TAFA4, NAAA, MAP3K12, TMEM44, MAP2K7, KLF10, ONECUT3, PAXIP1, ARHGAP26, B3GNT2, HNRNPK, CAB39L, RBP7, DIP2B, PRDM8, MC3R, PDLIM5, BAIAP2, RPL36, RINT1, SPG7, SKIC8, ADCY7, VTA1,
LAMC3, NEFL, DTNB, HM13, TIMP2, LAMA4, RHOT1, ZC3H12B, DOCK9, TMEM201, SNHG11, SNX18, GPR156, UCHL5, MFSD6L, ZYX, TNFRSF11A, SRP9, FARS2, BBS12, KCNJ6, IPO11, TRIM23, INPP5E, RBM48,
AATF, PALS2, MIR34A, RNU11, MTIF2, NDUFB7, RGS8, ARRB1, NSG2, COL27A1, SDC2, GPR37, GNAI3, TRPC4AP, USB1, ANO1, DAZAP2, ZC3H14, PPP1CA, ZNF250, XYLB, HTT, SDHD, ADAMTSL5, ACOT9,
SURF1, TMED4, TTLL13, CASK, ING5, RDH10, JAK2, PSMA1, PCSK6, TOP3B, TUBB2A, PXN, SH3GLB2, RPL11, KCNH4, CSNK2A2, YWHAH, BOD1L1, HASPIN, SETD4, GDA, SNORD42B, MDH2, SLC6A17, MCTP1,
AMPH, MELTF, CACHD1, GGT7, SHISA2, DGKH, PTPN7, NAV1, IQCC, ITGA2, D2HGDH, ZDHHC18, PARM1, SMIM1, CENPS, ELAC1, GORASP2, MTMR6, HSP90B1, PTPRE, NARF, LRP10, GJB2, RPS20, C1QL2,
CENPI, ATF1, SQOR, ANP32B, RAVER2, RAD1, COG2, COASY, INSYN2A, FBXO34, EIF2AK1, TRRAP, GGCT, GEMIN4, DCAF6, MBNL3, ZBTB45, IKBKG, ASXL3, PAIP2B, SLC30A9, SPAG1, FHIP2A, SBK2, PGGHG,
KCTD7, NKAIN3, FUCA1, DUSP28, PRSS35, B4GALNT1, MMP14, ATAD2B, ST6GALNAC3, ATG16L1, PAIP2, TGFA, SLX1B, TSFM, RPS15, TFCP2L1, FXN, BATF3, SFXN3, AGFG1, MRS2, SLC39A8, KDM1A, ACBD3, RRP1,
MBD4, UTP6, LPAR1, ANTXR1, CARM1, TSR2, ALDH16A1, MLH3, GCA, GRID1, FAM168A, PKNOX2, CFAP43, MTUS1, SYT7, S1PR1, DCAF11, SLC2A1, RPL18, PRR13, UBE2QL1, NXPE3, TEC, DTYMK, CATSPER2,
NR2C1, RPRM, LRRTM1, NPTX2, WNT5A, ZFP2, MED12L, RAD51AP1, MGAT5B, ZC3H3, DZIP1, FOXE1, FNTB, TBC1D2, OTOS, MPDU1, HS1BP3, DIP2A, SMARCC2, PPA2, PSMD11, HINT1, CAGE1, LSM4, DBNDD2,
COTL1, EIF2B4, MRPL49, AMDHD1, AMIGO3, CRTC3, PSTPIP1, PRDX3, NOL9, GPAM, ALX4, MIR718, PEG10, NRN1L, TMEM74B, WNT11, MRPS33, GFOD1, NOX4, NKIRAS2, NT5C2, ENTPD6, NCKIPSD, S100A1, CRISP2,
HOMER3, IFT46, RDH14, GCHFR, MACROH2A2, RAD17, UGCG, VCPKMT, PDS5B, AP1AR, STOML2, CIDEB, MND1, SYBU, SSR4, TRIM25, WDR41, CRY2, GDPD1, SLC36A1, RUNDC1, OSBPL6, RPL27, CPSF1, CTSA,
ROR1, FST, ZC3H10, RARRES1, PLXNA2, SERPINB9, SACS, C1QBP, MIR152, KCNK13, DDX28, SH3GL1, COPS8, TFAM, BECN1, DHODH, SF3B2, ZRSR2P1, ADPRS, GREM1, NOC3L, CGREF1, PNPO, NPPC, NGFR,
DDX20, NOVA1, FBLN7, RBM45, PMPCB, EIF3I, ETV3, CRLF3, KLHL2, CIZ1, POLM, NSFL1C, RYR2, RAB20, SPART, MAN2B2, MTFMT, TTC34, CDIPT, TOR1AIP1, MARCHF7, DNM1, FAM133B, CCDC88A, VOPP1,
SEZ6L, AHSA1, DYSF, GPR37L1, TMCO1, CREBBP, GATA6, SEMA3G, ROR2, IGDCC4, PEX11B, UPF3A, HSPD1, MATR3, FHDC1, ABTB1, MIEN1, IRF9, LRRC59, APPL2, B3GLCT, PITHD1, CRISPLD2, LRRFIP1, NTRK1,
GPR68, FRAS1, PPP1R7, RNF14, CRLS1, CHSY1, APP, PRKAA1, GLRA1, TRAPPC5, IRF2BP1, PPM1F, RGS6, POLR3E, DIRAS2, ARPC3, FAM53B, JMJD4, RFC3, UBE2E3, CTC1, QTGAL, DAPK1, ITGB3, RPL36A,
COX14, TCAM1P, ZFP41, MRPS12, SNX33, DUSP12, DDB1, NTNG2, RABIF, HS3ST5, DUS2, SOX7, ZNF638, PCDHGA5, IER5L, HOOK2, RBM43, CFAP58, ERMP1, NFS1, CHD9, PLXNB2, RAB12, CYP1B1, GULP1,
SCARB1, STAT1, IFIT2, MRPS16, PARD3, STK40, SLC22A4, PRDX5, SYCP2, PIGH, DTWD2, TRIM24, FUS, GSTO1, INTS11, UBQLN4, PRXL2C, SNX11, ATP6V1D, ANKRD44, APOO, OTUD3, EXOSC8, RAB4B, CLU,
RFLNB, DERL1, GNAZ, IBTK, C1RL, CCDC85A, CEMIP2, GOLGB1, KANSL1, CHRM3, SIAH2, BACE2, NELL2, PRRC2C, TAB1, CORO2B, ADD2, GNAI1, TMEM220, MED15, GXYLT2, VSTM5, MAPK9, ALG5, SNX16,
PCED1A, RAB2B, GPR27, KCNH1, ESYT2, SEMA3F, SMYD3, NME1, KRTCAP2, GLB1, SNORD83B, ANAPC2, ARMCX1, CCSER1, CPNE8, TOMM22, ITPA, EDAR, CMYA5, FAM162A, SLC35E4, IKZF4, MAT2A, BTBD9, TRIM69,
NCK1, HOXD10, CPZ, SH3BP5, S100A13, ADGRA1, JDP2, GUF1, RPL29, DCC, VAMP5, SUFU, KMT5B, IRAK2, DGCR6, FYTTD1, GTPBP4, MRPS28, CNNM4, YDJC, NIFK, ARL8B, ABCB6, NCAPD2, SRXN1,
MEI4, SLC35F1, UBE3D, BTC, FBXO17, NDUFAB1, FPGS, STIP1, EEIG2, TMEM134, PFKL, ARHGAP39, GLIS3

Experiment (factor, cell type, genome): CTCF EMBRYONICFIBROBLAST MM9
